Gene list: renal cancer cell line
Species: Homo sapiens
Database: Harmonizome dataset TISSUES Text-mining Tissue Protein Expression Evidence Scores
Set type: tissue
Association: protein-tissue associations from automated text-mining of biomedical literature
Measurement: association by text-mining

Genes (545):
VHL, SLC49A4, HIVEP3, IFNA1, CDH6, ANP32CP, FLCN, LRRC2, GNG4, C4orf46, HIF1A, TNFSF10, CA9, UBE2QL1, MTOR, CCND1, TP53, EDN2, MAP1LC3C, AKT1, ZNF419, ZNF773, KLLN, CASP3, FAM107A,
FHIT, HDAC9, NDRG2, MDK, EPAS1, BIRC5, STAT3, MMP2, KANK1, MMP9, MIR215, GBP4, BAX, TMEM74, CDKN1A, MVP, CDK2, TNF, IL2, TBC1D10C, ABCB1, ZFP36L1, EGFR, FGF2, DLEC1,
RASSF1, IL6, CDH1, FUCA2, TOP1, STAT1, PRCC, HEPACAM, ANXA5, ANAPC2, PBRM1, XIAP, GAL3ST1, TYMP, SPINT2, CASP9, TRIM8, RPRM, PARP4, CDH16, ST8SIA2, RHEBL1, TBL2, VEGFA, TXNDC5,
ANP32A, TOP1MT, DYNC1I1, TGDS, CASP7, LUC7L3, GPR160, LOX, MET, GJB1, HLA-B, PTPRA, RARB, CMTM3, PTPRZ1, CDK6, SRC, CADM2, MCRIP2, SIGLEC7, CTNNA2, OVOL1, TMSB15A, RUBCN, RENBP,
TFE3, JADE1, IL4, FN1, TRMT1, IFNK, ICAM1, KDM6A, CD70, HLA-A, PLAU, ST6GALNAC3, RPLP2, ECE1, TEAD3, RBMS1, BCL2L1, CA12, CDKN2A, PTPRB, CADM4, STX2, CDK4, JAK1, TIMP1,
PHYH, ZFP36, FLOT2, BLVRA, COL15A1, H2AX, CYP1B1, BACH1, TGFB1, ZHX2, CCNE1, RANBP9, HDAC6, KRT37, ERAP2, NKX1-1, SLC16A5, TNFRSF10B, MIR217, NUB1, SFRP1, MICA, CDH2, TYMS, HRAS,
CCNE2, EGLN3, TGM2, ANPEP, CDKN1B, IP6K2, PDLIM4, VMP1, HLA-C, PITX1, SHARPIN, KISS1, DKK3, CASP8, TNFRSF10A, FH, DNMT1, STX1A, APAF1, ZEB2, JAK2, PIGF, JUN, MLEC, LAP3,
SLC22A3, CTNNB1, ITGB1, YAP1, ZFP36L2, MDM2, YWHAE, EMB, CAPG, CD44, MSH3, FMNL1, MIR210, XG, CDH4, PAX2, SART3, DNTT, SFRP2, TNFRSF10C, CARD17P, CDC25A, FASLG, HAUS3, PROC,
ISCU, KAT8, PPFIA3, PCNA, ITGA4, TBCA, SAV1, FLOT1, CXCL8, HNF1B, FGF5, TIMP2, CISH, TEP1, ARSA, PDGFRB, IL13, ALOX12, UCHL1, H3-7, ITGA2, EIF4EBP1, GAK, CRADD, H3-3A,
H3-3B, TRAF1, BCL2, HLA-G, MTUS1, RCC1, SLC27A2, ABCC3, PPARG, AK1, PTEN, IFNB1, CXCL12, TIPARP, IL1B, HGS, IFNA2, IGKV3-20, TGFBR2, FRK, TEAD1, NDUFA13, E2F1, PAG1, CACYBP,
PCSK1N, ZNF135, FOXL1, PDCD4, TERT, EZH2, ELOC, PARP1, MITF, RASSF5, PPFIA1, MIR145, SART1, USP1, ILK, BRDT, JAK3, MIR21, ITGB8, PTGDR, NCOR2, TNK2, CXCR4, ATP1B1, WT1,
SIVA1, CDH8, COL3A1, PTGS2, ADAM17, STAT6, TAGLN2, ADGRB1, OXA1L, PRODH, AEBP1, DIABLO, HMOX1, ADAM23, HDAC4, BCL2L11, MAL, SPAG1, MIR17, BUB3, SLC29A1, FADS1, EDNRB, CD99, CHEK1,
ADGRG1, MAP2K6, VCAN, TYRO3, SPRY4, NEK8, NFKBIB, CD80, RPS6KB1, ABL2, RHOB, KDM5C, RAB27B, SULF2, CENPV, MKKS, SFN, CYP1A1, MKNK1, DLC1, ANLN, UBIAD1, SDHB, HRC, MYC,
EIF2AK2, CCNB1, EIF2AK3, LAMB2, COMT, BNIP3, DHDH, ITGA5, GREM1, CAV2, BSG, MIR133B, PTPRD, MT1G, PTPN12, CXCR3, ECE2, OGFR, UNC5C, B3GALNT1, EPB41L1, MIR183, DYRK1B, FUCA1, CXCL16,
ITGA7, ZNF224, CADM1, PLG, IGF1R, PLIN2, SERPINA5, NLE1, TLR10, CIITA, TEK, KLF6, RAP1GAP, UTS2, DKK2, EGFL7, LRPAP1, TGM1, PTER, AK2, RALA, NBL1, RAG2, GANC, MIRLET7B,
GBA1, DPP4, FOXM1, KISS1R, PDCD5, CCNG2, HMGB2, ANK1, PTN, RYR1, ATP2C1, E2F5, SOCS3, BTG3, CASP6, SKP2, SCGB1A1, AHRR, CUL5, PXN, TLR7, PTGER4, TLR6, LGALS3, SMARCB1,
NELFCD, BAD, PSMA7, TLR8, PSCA, PGM1, MAX, CWC15, SUMF2, FGF1, IFITM1, EPOR, CXCL10, AZU1, CRABP1, BECN1, SRGN, TLR1, SIAH1, STIM1, CCNB2, ADIPOR1, TLR5, CCND3, NUCLEOLIN,
TGFA, PRDX3, IRAK4, ATR, MAPK14, EP300, SERPINA1, WNT7A, PRKDC, CALR, MIA, TCF21, HPRT1, FRZB, CDH17, KIN, HMGA2, ADAM22, IDH2, CSF3, KLK10, GSTM2, MDH2, TAP1, ITGA6,
UNC5B, ROCK1P1, MDH1, NEU3, PYCARD, IL22, UMPS, XAF1, PMS1, VIP, PLXNB1, AKR1C4, MATK, PITX2, ULBP2, P2RY2, BAG3, GPX3, THBS4, TLR3, ADAM15, ROCK1, CHD4, IL24, IGHV3-30,
VEGFD, ULBP1, TNFRSF6B, NOS2, ATM, ST3GAL4, FBLN1, SLC22A2, PODXL, SLC1A1, CEACAM1, HAND2, SLC2A1, BMP7, IGF1, TLR9, PDGFB, CXCL11, SLC29A2, SATB2, SATB1, MICB, ANKRD11, CASP4, PSENEN,
SPHK1, MMP11, MST1, ASPH, MYOD1, CCL11, ACSL1, KYAT1, ADAMTS13, ADSL, RHEB, CTSA, AHR, PPAN, CYP2B6, COL4A3, SELL, E2F4, HNRNPK, MX2, CPT1A, IRF1, ERAP1, COL14A1, IFNA21,
FAXDC2, PLA2G6, TGFBR1, RAB10, NMT1, ASPSCR1, FOLR2, CD58, EIF4E, VAMP8, TYK2, MSMB, TLR2, TPX2, RGS7, LSAMP, IFNA17, MAP2K1, TK1, G6PD
